Gene set: KIR2DL4
Species: Homo sapiens
Database: Harmonizome dataset Pathway Commons Protein-Protein Interactions
Description: killer cell immunoglobulin-like receptor, two domains, long cytoplasmic tail, 4. Killer cell immunoglobulin-like receptors (KIRs) are transmembrane glycoproteins expressed by natural killer cells and subsets of T cells. The KIR genes are polymorphic and highly homologous and they are found in a cluster on chromosome 19q13.4 within the 1 Mb leukocyte receptor complex (LRC). The gene content of the KIR gene cluster varies among haplotypes, although several "framework" genes are found in all haplotypes (KIR3DL3, KIR3DP1, KIR3DL4, KIR3DL2). The KIR proteins are classified by the number of extracellular immunoglobulin domains (2D or 3D) and by whether they have a long (L) or short (S) cytoplasmic domain. KIR proteins with the long cytoplasmic domain transduce inhibitory signals upon ligand binding via an immune tyrosine-based inhibitory motif (ITIM), while KIR proteins with the short cytoplasmic domain lack the ITIM motif and instead associate with the TYRO protein tyrosine kinase binding protein to transduce activating signals. The ligands for several KIR proteins are subsets of HLA class I molecules; thus, KIR proteins are thought to play an important role in regulation of the immune response. This gene is one of the "framework" loci that is present on all haplotypes. Alternative splicing results in multiple transcript variants. [provided by RefSeq, Jul 2008] (NCBI Entrez Gene Database, 3805)
Link: http://www.ncbi.nlm.nih.gov/gene/3805
Set type: interacting protein
Association: protein-protein associations from low-throughput or high-throughput protein-protein interaction data
Measurement: association by data aggregation

Genes (5):
HLA-G FCER1G UBC TRAF6 RNF216
